Disease: Joubert syndrome 37
Species: Homo sapiens
Database: Rat Genome Database disease ontology annotations
Description: A Joubert syndrome that is characterized by a distinctive hindbrain malformation affecting the midbrain and cerebellum, recognizable as the 'molar tooth sign' on brain imaging and that has material basis in homozygous or compound heterozygous mutation in the TOGARAM1 gene on chromosome 14q21.2.
Identifier: DOID:0061340
Synonyms: JBTS37; MONDO:0030933
Parent terms: is a autosomal recessive disease; is a Joubert syndrome
Evidence codes: IAGP association of genotype and phenotype

Genes annotated directly (1):
- TOGARAM1 (TOG array regulator of axonemal microtubules 1): IAGP from ClinVar; IAGP from OMIM; IAGP from ClinVar PMID:25741868; 1 more
